Organism: Homo sapiens
Source: ChEA3 tissue library, endocrine glands
Content: genes co-expressed with the factor in samples of this tissue

Co-expressed genes (300):
CCND1, SLC35F3, PARP4, DPYSL3, MTHFD1L, TFDP1, CD44, FOXF2, NBN, DHX9, GALNT14, NPM1, RPS2P5, ADSS2, DCDC2, BNIP3P5, NCAPD2, RCC2, MSH2, EPRS1, RP11-564D11.3, RASA3, OSBPL10, WNT10B, SLC7A5,
B4GALNT1, BCO1, ALPK2, ZIC2, ADAMTS3, DSTNP1, RP11-381E24.1, TGFA, FGF1, SLC17A3, CHD1L, LRP4, COPB2, NFE2L3, GBX2, GALNT7, RAD54B, TAS2R2, CAD, MKI67, ROPN1L, TRPC5, ANKS6, SORCS2, NUP188,
SNX18P7, SEPTIN10, ERLIN1, ZNF488, NYX, BRINP1, CDCA7L, AC013444.1, LBR, NKX2-5, MCM6, MYH16, OR7E13P, MTDH, NECTIN1, COTL1, TAF5L, ELFN2, RP11-356M20.1, LY6K, KRT81, TUBB8P1, RP13-685P2.7, ASAP2, ADK,
PLEC, TLL2, LRRC20, TMPO, SKA3, GPR45, UXS1, TMEM178B, RP11-989E6.13, EIF2S3, LFNG, RP13-644M16.5, XRCC5, ELK3, ABCA12, ZWINT, CEP55, LAMB3, NEK6, IGSF23, IKZF2, AC125634.1, RRAS2, PTDSS1, IKBIP,
AC004069.1, TM4SF18, SDC1, SCARA3, TMCC3, HAVCR1, ANLN, RP11-578O24.2, AHCY, BTBD16, EFR3A, TM4SF19-DYNLT2B, CIMIP2C, SERTAD4, PHF19, HNRNPU, CCT3, NUS1P2, B3GALT5, SAPCD2, BNIP3P11, DCAF13P3, DHFRP1, RHBDL3, PPIAP26,
AC005363.9, UBP1, PAX2, BICD1, RP11-697E2.6, MAP4K4, JPT2, ACTL8, SHCBP1, HSP90AA1, TRNP1, MCM4, GEMIN5, TCF19, NAV1, NAV2, KIF11, NAP1L1, EIF3B, TBC1D2, INTS8, SHISA3, ACTR2, LRRN4, NIBAN1,
RPL7, SMC3, TIAM1, AGGF1P2, CES1P2, PPP4R1, KCNIP1, MGAT5B, SLCO1B1, PYGB, SIPA1L2, CHST10, CTB-60B18.15, SP140, WWTR1, PLXNA4, AC114776.1, CYSLTR2, DHFR, TRBV12-4, TYMS, METAP1, IGSF1, TACC3, TM7SF3,
EGFEM1P, HSP90AB1, PCDHA8, POP1, TOR4A, RAP1GDS1, ALKBH8, NCEH1, ACTN1, NSD2, KCNQ3, NOLC1, PTPRJ, PSMD2, OTULINL, FLG, IRAK1, MDM2, PKM, CSTF3, CCNA2, H2AC3P, CEP170, CSE1L, HNF1B,
PKN3, NUCLEOLIN, EPHA4, ARHGEF2, RP11-261B23.2, PTCHD4, KPNB1, OR1F1, KCNQ5, TIMELESS, RP11-318K12.1, MEGF11, FIGNL1, API5, CCT4, STK24, UGT2B7, RASA1, HNRNPR, LEMD1, LMNB2, RNPEP, SMAD3, NCAPH, SMC4,
PSAT1, HSPA8, FAM81A, SUPT16H, TUBA1C, LOXL2, MYBL2, FAM209B, PLK2, GOLGA8UP, TUBB, PRICKLE1, WDR88, RP5-903E17.2, HKDC1, ITGB3, RP11-40F6.1, CNN2P1, MYH10, ARHGAP11A, RP11-49I11.3, SGK2, PTK7, RP11-366M4.11, FJX1,
IPO5, UNC5C, KB-1027C11.4, OR7E2P, TSEN15, RP13-1032I1.10, APOBEC3B, TM4SF1, ENG, RP11-49I11.2, IFNE, MARVELD1, HAS3, DEK, PSAPL1, AHNAK, HK2, TSPY5P, AC005077.14, FOXM1, PAICS, PABPC1, VANGL1, BCL2L2-PABPN1, UACA,
TEDC2, S1PR5, PXDN, NCBP1, ANKRD18B, ARSL, EPS8L2, NELL2, C11orf16, CLGN, PTGES3, TFAP2A, SACK1D, CCT6A, JRKL, BTG4, FOSL1, RP11-550A18.1, ZDHHC6, RHOT1P1, MRPL15, SAAL1, MSN, BRCC3, ENO1

Transcription factor: ZNF860 (zinc finger protein 860)
